# neurodevelopmental disorder with microcephaly, epilepsy, and brain atrophy

Organism: Drosophila melanogaster
Source: Alliance of Genome Resources disease annotations
Evidence codes: IEA electronic annotation

An autosomal recessive intellectual developmental disorder characterized by global developmental delay, severe intellectual disability with poor or absent speech and autistic stereotypic behaviors, microcephaly, early-onset generalized seizures, and hypotonia that has material basis in homozygous mutation in the TRAPPC6B gene on chromosome 14q21.

Associated genes (1):
- Trs33 (TRAPP subunit 33): implicated, CEA (P{TRiP.HMJ21139}unspecified) PMID:37713627 | implicated via orthology, IEA based on TRAPPC6B (Hsa)

Identifier: DOID:0060934
Synonyms: NEDMEBA; TRAPPC6B-RELATED CONDITION; TRAPPC6B-RELATED NEURODEVELOPMENTAL DISORDER
Parent terms: is a autosomal recessive intellectual developmental disorder
